Organism: Bos taurus
Source: Gene Ontology annotations
Aspect: molecular function
Evidence codes: IBA biological aspect of ancestor; ISS sequence or structural similarity

Genes annotated directly (4):
- ATG14 (autophagy related 14): enables, IBA
- PIK3R1 (phosphoinositide-3-kinase regulatory subunit 1): enables, ISS
- WDR81 (WD repeat domain 81): enables, IBA
- WDR91 (WD repeat domain 91): enables, IBA

Further genes annotated to more specific terms (3):
- PRKD1 (protein kinase D1)
- IRS2 (insulin receptor substrate 2)
- PIK3IP1 (phosphoinositide-3-kinase interacting protein 1)

GO term: phosphatidylinositol 3-kinase regulator activity
Modulates the activity of a phosphatidylinositol 3-kinase (PI3K). Regulatory subunits can link a PI3K catalytic subunit to upstream signaling events and help position the catalytic subunits close to their lipid substrates.
Identifier: GO:0035014
Synonyms: phosphoinositide 3-kinase regulator activity; PI3K regulator activity
Parent terms: is a kinase regulator activity
Child terms with annotated genes: phosphatidylinositol 3-kinase activator activity (3); phosphatidylinositol 3-kinase inhibitor activity (4)
